Organism: Rattus norvegicus
Source: Rat Genome Database disease ontology annotations
Evidence codes: ISO sequence orthology

Genes annotated directly (1):
- Gnb2 (G protein subunit beta 2): ISO from ClinVar; ISO from OMIM

Disease: Sick Sinus Syndrome 4
Characterized by early and progressive sinus node and atrioventricular conduction dysfunction. Caused by heterozygous mutation in the GNB2 gene on chromosome 7q22. (OMIM)
Identifier: DOID:9002070
Synonyms: SSS4
Parent terms: is a sick sinus syndrome
